microRNA set: positive regulation of CD4-positive, CD25-positive, alpha-beta regulatory T cell differentiation involved in immune response (GO:0032834)
Species: Homo sapiens
Database: miEAA, GO Annotations indirect mature

microRNAs (12):
hsa-miR-125a-5p hsa-miR-15a-5p hsa-miR-15b-5p hsa-miR-16-5p hsa-miR-181a-5p hsa-miR-22-3p hsa-miR-24-3p hsa-miR-26b-5p hsa-miR-27a-3p hsa-miR-29b-3p hsa-miR-335-5p hsa-miR-409-3p
